# FOXI2 (forkhead box I2)

Organism: Homo sapiens
Source: ChEA3, Enrichr query co-occurrence library
Content: the 300 genes that most often appear with the factor in gene lists submitted for enrichment analysis

Co-occurring genes (294):
SLC6A2, DLK1, OTX2, CBLN1, IGSF21, SOX17, EBF2, EBF3, CACNA1A, LHX1, IRX2, FOXC2, OSER1, LHFPL3, GATA4, AJAP1, SYNDIG1, EDNRB, SOX18, PDGFRA, FOXC1, DPP6, LPAR1, PCDH7, EOMES,
CYP26A1, RGMA, FOXA2, SOX11, FOXQ1, CRABP1, BMP7, SHISA2, CYP1B1, CNTNAP2, HOXC4, NRG1, RBFOX1, COLEC11, CDH4, SFRP2, TBX4, IRX4, PXDN, GATA3, MEIS1, IRX1, PTPRN2, OTX1, NEFL,
MEIS2, PRDM16, SALL3, PAX9, BMP2, PLPPR3, SNTG2, TBX15, GALNTL6, COL23A1, HAND2, ZIC2, ACTA1, CHD6, TINAGL1, PITX2, LEF1, SHISA3, COL13A1, SP5, TBX5, JPH3, ADRA1D, LMX1A, SALL1,
HAND1, PCDH8, HHEX, NTF3, SOX1, ZIC3, SOX3, NPY, FZD8, RPRM, LGALSL, CXCR4, NR5A2, PCDHGA5, PCDH10, TBX3, ALDH1A2, MSX2, CLDN11, PAX2, PAX7, LRIG3, GFI1, TMEM132C, FOXE1,
TAC1, TCERG1L, SHANK2, TWIST2, WT1, SPON1, NR2F2, IRX3, HIC1, PITX1, ZMIZ1, ASPNAT, TRPM2, FMN2, FRZB, ALPL, COL4A2, NEFM, CELF4, EGR1, GFRA1, CCND1, SIX1, FZD2, FOXF1,
PTP4A3, GBX2, ID4, HLX, MRTFA, OPCML, KCNK12, ADCYAP1, GATA6, DAB1, MGMT, DLEC1, SPOCK2, TWIST1, FOXG1, NFIX, IGFBP3, KCNMA1, PKDCC, FGF8, LHX3, LHX6, DCLK1, SOX2, TCF7L1,
ESR1, KDR, CACNA1B, LRP1B, TENT5B, SHH, CXCL12, WFDC2, NXPH1, KIF1A, PAX6, MSX1, IGFBP7, ADM, CDH8, CDH13, COL1A1, RYR2, LHX5, ECHDC3, EVA1B, RHBDL3, GALR1, TFAP2A, KLF4,
ID3, ALX1, CA4, ONECUT2, ESRRG, ALX4, CYP26B1, SFRP1, NR2E1, LAMA1, NRXN1, SIX3, KCNN2, EEF1A2, GLI2, FLRT2, VSIG2, FZD9, DPYSL4, ZIC1, PRDM1, AURKB, ADCY8, GDNF, DSC2,
RIPOR2, TBR1, COL4A1, FOXB1, GJA1, RFX4, ISL1, IGFBP2, KIT, GRM7, NTM, EPHB1, SLC35F1, VWC2, SORCS3, ADRA2A, TESC, KIAA1217, GRIK3, HOOK2, PRMT8, TENM4, WNT5A, CNTN1, SOX10,
SERPINB8, PAX1, GATA5, COL9A2, LGALS12, RORA, EGFLAM, DHX15, EPHA4, NBEA, MECOM, CTNNA2, GABRA5, DLGAP2, PGR, NELL2, ATP1A2, SYT6, GDF6, TMEM132D, MN1, LINGO1, HOXB6, NRXN3, SEMA5B,
DLL1, SDK1, ADRA2C, UNCX, BHLHE40, ZIC4, OTP, VAX1, HOXD9, DMBX1, FOXD3, DMRTA2, BARHL2, CLSTN2, TCF21, VIPR2, PRKRA, CDK6, TTYH1, TBX18, RIPPLY3, EN1, VWF, CPXM2, FZR1,
EBF1, VCAN, LOX, CALN1, CLDN3, POU4F2, CGNL1, B3GAT1, GSC, CACNA1E, EPHA10, ARHGEF16, CRMP1, EMX1, MYOD1, SOX9, FEZF2, ABAT, TBXT
